Organism: Homo sapiens
Source: Rat Genome Database disease ontology annotations
Evidence codes: HEP high-throughput expression pattern; IEP expression pattern; ISO sequence orthology

Genes annotated directly (46):
- ADA (adenosine deaminase): IEP PMID:20379753
- ADIPOQ (adiponectin, C1Q and collagen domain containing): disease progression, IEP PMID:23181352
- BCL2 (BCL2 apoptosis regulator): IEP PMID:26581505
- BIRC2 (baculoviral IAP repeat containing 2): exacerbates, IEP PMID:18621506
- BRINP3 (BMP/retinoic acid inducible neural specific 3): IEP PMID:19787213
- CAV2 (caveolin 2): IEP PMID:20558341
- CCND1 (cyclin D1): IEP PMID:26581505
- CDKN1A (cyclin dependent kinase inhibitor 1A): disease progression, IEP PMID:12162767
- CXCL8 (C-X-C motif chemokine ligand 8): HEP PMID:31452775
- EGFR (epidermal growth factor receptor): treatment, ISO PMID:19380367
- ERBB3 (erb-b2 receptor tyrosine kinase 3): disease progression, IEP PMID:19691460
- ERBB4 (erb-b2 receptor tyrosine kinase 4): severity, IEP PMID:19691460
- FANCB (FA complementation group B): IEP PMID:17409780
- FANCC (FA complementation group C): IEP PMID:17409780
- FANCF (FA complementation group F): IEP PMID:17409780
- FANCG (FA complementation group G): IEP PMID:17409780
- FANCI (FA complementation group I): IEP PMID:17409780
- FANCL (FA complementation group L): IEP PMID:17409780
- FANCM (FA complementation group M): IEP PMID:17409780
- FOS (Fos proto-oncogene, AP-1 transcription factor subunit): IEP PMID:26581505
- FOSB (FosB proto-oncogene, AP-1 transcription factor subunit): IEP PMID:26581505
- FOSL1 (FOS like 1, AP-1 transcription factor subunit): IEP PMID:26581505
- FOSL2 (FOS like 2, AP-1 transcription factor subunit): IEP PMID:26581505
- FUBP1 (far upstream element binding protein 1): exacerbates, IEP PMID:32339054
- GJA1 (gap junction protein alpha 1): ISO PMID:23568744
- HGF (hepatocyte growth factor): IEP PMID:20848408
- IFNG (interferon gamma): disease progression, ISO PMID:17338814
- IL10 (interleukin 10): disease progression, ISO PMID:17338814
- IL2 (interleukin 2): ISO PMID:17338814
- IL33 (interleukin 33): disease progression, IEP PMID:25193287
- IL33R (interleukin 33 receptor): disease progression, IEP PMID:25193287
- JAK3 (Janus kinase 3): disease progression, ISO PMID:26860129
- JUN (Jun proto-oncogene, AP-1 transcription factor subunit): IEP PMID:26581505
- JUNB (JunB proto-oncogene, AP-1 transcription factor subunit): IEP PMID:26581505
- JUND (JunD proto-oncogene, AP-1 transcription factor subunit): IEP PMID:26581505
- KDR (kinase insert domain receptor): treatment, ISO PMID:19380367
- MAP2K4 (mitogen-activated protein kinase kinase 4): IEP PMID:28319306
- MET (MET proto-oncogene, receptor tyrosine kinase): IEP PMID:20848408
- MMP9 (matrix metallopeptidase 9): IEP PMID:26581505
- MTUS1 (microtubule associated scaffold protein 1): disease progression, IEP PMID:22153618
- SLC1A5 (solute carrier family 1 member 5): disease progression, IEP PMID:24762957
- SLC3A2 (solute carrier family 3 member 2): disease progression, IEP PMID:24762957
- SLC7A11 (solute carrier family 7 member 11): severity, IEP PMID:24762957
- SLC7A5 (solute carrier family 7 member 5): disease progression, IEP PMID:24762957
- SOX2 (SRY-box transcription factor 2): disease progression, IEP PMID:21689966
- TP53 (tumor protein p53): ISO PMID:20385474

Disease: tongue squamous cell carcinoma
A head and neck squamous cell carcinoma that is located in the tongue.
Identifier: DOID:0050865
Synonyms: SCCT
Parent terms: is a head and neck squamous cell carcinoma; is a tongue cancer
